TG(20:3n6/18:0/22:2(13Z,16Z))
Homo sapiens, Harmonizome dataset HMDB Metabolites of Enzymes

Link: http://www.hmdb.ca/metabolites/HMDB53691
Set type: metabolite
Association: protein-metabolite associations by manual literature curation
Measurement: association by literature curation

Genes (34):
APOA1, APOA4, APOA5, APOB, APOC3, APOE, CD36, CEL, CES1, CETP, CPT1A, CPT1B, CPT2, DGAT1, DGAT2, LIPA, LIPC, LIPE, LIPF, LIPG, LPL, MGLL, MOGAT1, MOGAT2, MOGAT3,
MTTP, P4HB, PLB1, PNLIP, PNLIPRP1, PNLIPRP2, PNPLA3, PNPLA4, SLC27A1
